Organism: Gallus gallus
Source: Gene Ontology annotations
Aspect: molecular function
Evidence codes: IBA biological aspect of ancestor; IEA electronic annotation; ISS sequence or structural similarity

Genes annotated directly (8):
- A0A8V0YHH6: enables, IBA
- ITGAV (integrin subunit alpha V): enables, IEA; ISS
- LOC101751669 (hemojuvelin-like): enables, IBA; IEA
- NGFR (nerve growth factor receptor): enables, IBA; IEA
- RAMP3 (receptor activity modifying protein 3): enables, IEA; IBA
- RBM44 (RNA binding motif protein 44): enables, IEA; IBA
- RECK (reversion inducing cysteine rich protein with kazal motifs): enables, ISS
- RGMA (repulsive guidance molecule family member a): enables, IBA; IEA

Genes annotated directly: enables, IEA (22):
A0A8V0ZUE7, A0A8V0ZVG0, ACKR3, CD8B, CRLF2, CSPG4, ERBB2, GHSR, GPR15, IL10RB, IL17RC, IL18RAP, IL1RAP, IL2RB, IL6ST, ITGB6, KDR, LIFR, LRP4, LRP5, LRP6, OSMR

GO term: coreceptor activity
Combining with an extracellular or intracellular messenger, and in cooperation with a nearby primary receptor, initiating a change in cell activity.
Identifier: GO:0015026
Parent terms: is a signaling receptor activity
